Phenotype: VUM6 interneuron
Species: Drosophila melanogaster
Database: FlyBase phenotype annotations (phenotypic class, or the anatomical structure affected)
Description: Most posterior of the three ventral unpaired median interneurons in each neuromere of the embryonic/larval ventral nerve cord midline (Wheeler et al., 2008). It develops from the posterior (MP6) VUM precursor (Wheeler et al., 2008).
Identifier: FBbt:00001598
Synonyms: iVUM6; VUM interneuron 3; VUM6 neuron
Parent terms: is a larval VUM interneuron

Genes whose perturbation gives this phenotype (5):
- rho (rhomboid): rho<PΔ38> PMID:8068547
- sli (slit): sli<2> PMID:8068547
- sim (single-minded): sim<5> PMID:8068547
- S (Star): S<1> PMID:8068547
- lola (longitudinals lacking): lola<5D2> PMID:8050351; lola<2B13> PMID:8050351
